regulation of cilium assembly
Xenopus tropicalis, Gene Ontology annotations

Any process that modulates the frequency, rate or extent of cilium assembly.

Identifier: GO:1902017
Synonyms: regulation of ciliogenesis
Parent terms: is a regulation of plasma membrane bounded cell projection assembly; is a regulation of organelle assembly
Regulates: regulates cilium assembly
Child terms with annotated genes: positive regulation of cilium assembly (4); negative regulation of cilium assembly (2)
Aspect: biological process
Evidence codes: IBA biological aspect of ancestor; IEA electronic annotation; ISS sequence or structural similarity

Genes annotated directly (5):
- cntrob (centrobin, centriole duplication and spindle assembly protein): acts upstream of or within, IEA
- dcdc2 (doublecortin domain containing 2): involved in, IBA
- ift88 (intraflagellar transport 88): acts upstream of or within, IEA
- mcidas (multiciliate differentiation and DNA synthesis associated cell cycle protein): acts upstream of or within, ISS
- odf2 (outer dense fiber of sperm tails 2): involved in, IBA

Further genes annotated to more specific terms (6):
odf2l, ppp1r35, tapt1, rabl3, cep97, entr1
